epidermal growth factor receptor ligand maturation
Homo sapiens, Gene Ontology annotations

Any process leading to the attainment of the full functional capacity of a ligand for an epidermal growth factor receptor. The ligand is functional when it can bind to and activate an epidermal growth factor receptor.

Identifier: GO:0038004
Synonyms: EGFR ligand maturation
Parent terms: is a peptide hormone processing
Aspect: biological process
Evidence codes: IDA direct assay; IEA electronic annotation

Genes annotated directly (2):
- ADAM10 (ADAM metallopeptidase domain 10): involved in, IEA
- MEP1A (meprin A subunit alpha): acts upstream of or within, IDA PMID:22923609 | involved in, IDA PMID:22923609
